Organism: Homo sapiens
Source: miEAA, GO Annotations indirect mature

microRNAs (10):
- hsa-miR-20a-3p
- hsa-miR-150-5p
- hsa-miR-17-5p
- hsa-miR-330-3p
- hsa-miR-130b-3p
- hsa-miR-142-3p
- hsa-miR-93-5p
- hsa-miR-124-3p
- hsa-miR-100-5p
- hsa-miR-20a-5p

microRNA set: rhombomere 5 structural organization (GO:0021665)
